congenital sucrase-isomaltase deficiency
Rattus norvegicus, Alliance of Genome Resources disease annotations

A carbohydrate metabolic disorder characterized by malabsorption of oligosaccharides and disaccharides that has material basis in homozygous or compound heterozygous mutation in SI on chromosome 3q26.1.

Identifier: DOID:0111633
Synonyms: congenital sucrase-isomaltose malabsorption; congenital sucrose intolerance; congenital sucrose-isomaltase malabsorption; Congenital Sucrose-Isomaltose Malabsorption; CSID; disaccharide intolerance
Parent terms: is a autosomal recessive disease; is a physical disorder; is a carbohydrate metabolic disorder
Evidence codes: IEA electronic annotation

Associated genes (1):
- Si (sucrase-isomaltase): implicated via orthology, IEA based on SI (Hsa)
